GO term: long-chain fatty acyl-CoA hydrolase activity
Species: Arabidopsis thaliana
Database: Gene Ontology annotations
Description: Catalysis of the reaction: a long-chain fatty acyl-CoA + H2O = a long-chain fatty acid + CoA + H+. A long-chain fatty acid has an aliphatic tail containing 13 to 22 carbons.
Identifier: GO:0052816
Parent terms: is a fatty acyl-CoA hydrolase activity
Aspect: molecular function
Evidence codes: IDA direct assay; ISS sequence or structural similarity

Genes annotated directly (2):
- AT1G01710 (acyl-CoA thioesterase II): enables, IDA PMID:14660652
- AT4G00520 (Acyl-CoA thioesterase family protein): enables, ISS
